KLF13 (Homo sapiens): relations recorded in curated interaction databases

KLF13 interacts with CHCHD10 (IntAct/BioGRID) [PMID 28514442, 33961781]; CHCHD2 (BioGRID) [PMID 33961781]; CREBBP (BioGRID/HPRD) [PMID 11748222]; EP300 (BioGRID) [PMID 12758070]; GATA4 (IntAct) [PMID 17053787]; GATA6 (IntAct) [PMID 17053787]; H4C1 (BioGRID) [PMID 30804502]; H4C11 (BioGRID) [PMID 30804502]; H4C12 (BioGRID) [PMID 30804502]; H4C13 (BioGRID) [PMID 30804502]; H4C14 (BioGRID) [PMID 30804502]; H4C15 (BioGRID) [PMID 30804502]; H4C16 (BioGRID) [PMID 30804502]; H4C2 (BioGRID) [PMID 30804502]; H4C3 (BioGRID) [PMID 30804502]; H4C4 (BioGRID) [PMID 30804502]; H4C5 (BioGRID) [PMID 30804502]; H4C6 (BioGRID) [PMID 30804502]; H4C8 (BioGRID) [PMID 30804502]; H4C9 (BioGRID) [PMID 30804502]; HEATR9 (IntAct) [PMID 17513757]; HNRNPH1 (BioGRID) [PMID 26760575]; KAT2B (BioGRID/HPRD) [PMID 11748222, 12758070]; MMP28 (IntAct) [PMID 17513757]; PCBD1 (IntAct/BioGRID) [PMID 20211142].
KLF13 interacts with PRP4K (IntAct/HPRD) [PMID 17513757]; RDM1 (IntAct) [PMID 17513757]; SERPINH1 (BioGRID/HPRD) [PMID 11748222]; SH3KBP1 (BioGRID) [PMID 19531213]; SIN3A (BioGRID) [PMID 11438660]; SREBF1 (BioGRID) [PMID 16303770]; SREBF2 (BioGRID) [PMID 16303770]; TAF15 (IntAct) [PMID 17513757]; VIRMA (BioGRID) [PMID 29507755]; ZRANB1 (BioGRID) [PMID 35944360].